Disease: Subacute Sclerosing Panencephalitis
Species: Homo sapiens
Database: DisGeNET, all sources
UMLS: C0038522
Class: Disease or Syndrome

Score below 0.1, mostly text-mined (47):
MYOM2, MYBPH, IFNG, CD46, MX1, CD38, HLA-A, IL2, IL4, IL10, IL17A, IRF1, PDCD1, SNCA, SPATA2, AGTR1, ACE, EDN1, EDNRA, GCG, GLO1, GZMB, IFNA2, IFNB1, IL6,
IL12B, IL12RB1, IL18, LBR, MMP9, PGM3, PYCR1, RPL17, SCN1A, SDC1, TIMP1, TLR3, TLR4, TNF, GNLY, IL22, IL23A, NECTIN4, IL17F, IFNL3, IFNL1, RPL17-C18orf32
